Organism: Homo sapiens
Source: miEAA, NPInter mature

microRNAs (59):
hsa-miR-103a-2-5p hsa-miR-1197 hsa-miR-133b hsa-miR-134-5p hsa-miR-138-2-3p hsa-miR-139-3p hsa-miR-141-3p hsa-miR-143-3p hsa-miR-146a-3p hsa-miR-146b-5p hsa-miR-147b-3p hsa-miR-149-3p hsa-miR-186-3p hsa-miR-187-3p hsa-miR-196b-3p hsa-miR-200a-5p hsa-miR-212-5p hsa-miR-216a-3p hsa-miR-217-5p hsa-miR-218-1-3p hsa-miR-224-5p hsa-miR-27b-3p hsa-miR-28-3p hsa-miR-296-3p hsa-miR-29b-2-5p
hsa-miR-3064-3p hsa-miR-3118 hsa-miR-330-3p hsa-miR-335-3p hsa-miR-338-3p hsa-miR-33a-3p hsa-miR-33b-3p hsa-miR-34a-3p hsa-miR-34c-5p hsa-miR-362-5p hsa-miR-3681-3p hsa-miR-370-3p hsa-miR-371a-3p hsa-miR-375-3p hsa-miR-376a-3p hsa-miR-376b-3p hsa-miR-384 hsa-miR-409-5p hsa-miR-423-5p hsa-miR-433-3p hsa-miR-455-3p hsa-miR-4770 hsa-miR-495-3p hsa-miR-503-3p hsa-miR-5688
hsa-miR-582-3p hsa-miR-6088 hsa-miR-613 hsa-miR-6504-3p hsa-miR-6835-3p hsa-miR-6893-3p hsa-miR-7153-5p hsa-miR-744-3p hsa-miR-9-5p

microRNA set: LINC00662
